Hypopituitarism
Homo sapiens, DisGeNET, curated associations

UMLS: C0020635
Class: Disease or Syndrome

Associated genes (5):
- LHX4 (LIM homeobox 4): score 0.37; GENOMICS_ENGLAND; 1 papers
- FOXA2 (forkhead box A2): score 0.32; GENOMICS_ENGLAND; 1 papers
- PRL (prolactin): score 0.31; CTD; 1 papers
- CYP17A1 (cytochrome P450 family 17 subfamily A member 1): score 0.30; CTD; 1 papers
- CYP19A1 (cytochrome P450 family 19 subfamily A member 1): score 0.30; CTD; 1 papers
